Transcription factor: ERCC2 (ERCC excision repair 2, TFIIH core complex helicase subunit)
Species: Homo sapiens
Database: TFLink, small- and large-scale evidence

Targets (3112):
ZEB1, BAIAP2, ADAMTS6, DGKD, THEM4, RUNDC3B, PFDN5, RPF1, GMEB2, FKBP3, ODAD3, DDHD2, RIMOC1, GINS1, VPS51, RBM27, PARN, TMEM123, ENKUR, MTRF1, CEP78, KIF23, ING1, RNF145, APOBEC3D,
TCTN1, PHYKPL, ZNF451, EIF3M, TEX10, GIPC2, RUBCN, AMN, C18orf32, KIF3A, NCAM1, LRRD1, DGKB, ARMC1, MYCBP, SLC41A1, HSD11B1L, SMURF1, IL1B, DARS2, FOXA3, OSBPL8, DDX25, DEPDC5, YIPF6,
NDUFA12, CSNK1G3, RAB18, MSANTD3, SGK1, SNX4, H2BC21, SPDL1, RMND1, MFHAS1, SLC30A4, SCAF1, ATG16L1, OSTC, ABHD14B, RSBN1L, MTMR3, ATAD5, DSP, NIPSNAP3A, LSM5, DOCK9, ITGB1BP1, RPS12, GEMIN6,
THBS2, PTPRG, METTL2A, TPI1, ABHD17B, RPL36AL, SNAI2, PLBD1, ARL5B, PDSS1, ICE2, RETREG1, IMMP1L, CKAP5, RRP7A, EIF2B5, EIF3G, CDC5L, TMEM126A, PAFAH1B2, CDV3, ZNF425, PPP1R1C, UBE4A, UQCRC2,
PLEKHA3, EPM2A, PIGK, C11orf98, COX6B1, ZFP82, GRK3, PLS1, SGCA, PFDN1, TNS3, C2orf81, TEAD1, DDX31, LSP1, CIT, PTP4A2, STK40, CABIN1, IFT74, TATDN1, RAD23A, SMC6, STX10, FBXL17,
PDZK1, USP39, ESRRB, UAP1, MEGF11, DNAI7, CEP72, ZBTB17, CARD8, HMGB2, PRKCH, PITRM1, PRSS22, ANP32E, NSL1, MRPL13, APOA5, PPHLN1, TOMM22, RRM2B, ZNF227, HNRNPA3, EXD2, KMT2D, CSKMT,
TAMALIN, MINDY1, ZNF383, DUSP16, NDUFA8, RPL3, ZDHHC21, DET1, GPR33, TET2, METTL6, RWDD1, ARRDC3, EEF2, HNRNPK, LRRC28, POLR3GL, DYRK2, FAM53C, ACLY, IER3, MTHFD2, IGSF5, CTH, CDKL1,
N4BP2, EXOSC3, CCT2, KLC1, CNDP2, EMSY, ATG14, EP300, DCAF16, ACBD5, MYOM1, ANKS3, SLC10A3, TTC4, EEF1D, ARHGAP18, CAMK2G, ZSCAN26, FANCA, SLC26A4, CHAF1A, UTP6, CORO2B, GFM1, SEC31A,
CUX1, TOP3A, MAT1A, GATM, SRSF3, MB, SEMA3A, HIPK3, GFPT1, PEX5L, DDX60L, TPT1, OSGEP, ALKBH1, ANKRD13C, MTMR9, C2orf92, RARRES1, SINHCAF, OTULINL, ZBTB6, COBLL1, RPL28, PHLDB1, SS18,
VOPP1, HMGCS2, RBM43, IGLV1-47, MIER3, NECTIN3, ATG3, MTERF4, STC2, CLN3, RASGRF2, NUP54, ZNF830, OXR1, DENND1B, NR2F2, MTO1, BRPF1, MTG2, ZBTB37, TNFSF10, H3-3A, CISD2, RABL6, DYNLT2B,
H2BC5, WASL, RIT2, NELFA, MYO5A, ZFAND2A, PTGS2, RPS25, SOD1, PHGDH, ACAD9, MRPL22, STK17B, AMBRA1, CDS1, GSTO1, NUCLEOLIN, TMEM187, RANBP2, OR13C3, RAB10, STK11IP, GSAP, TXNRD1, COL4A3,
ALKBH3, NPL, PRMT2IP, HNRNPLL, TOP1, DNAH2, MAF, H2BC15, GCNT2, CRYBA1, ZNF343, MFF, COX7A2, CCR5, ALKBH2, GCC1, MTPN, PTAR1, TOMM6, ZNF30, MTMR2, TAGLN2, DUXB, ZNF780B, YTHDF3,
HINFP, CLASP2, HCFC1, HDAC2, BRAP, UBR1, FAM13C, TIMELESS, CHMP4C, PPP1R14B, RPS10-NUDT3, EMG1, LRRFIP2, NEXN, PRR4, HTATSF1, NSG2, CHEK2, PAPSS1, C1GALT1, SLC1A3, ATP6AP1L, COX15, CENPV, SNRPA,
ADGRA3, TBC1D5, USP33, ZNF572, PRCP, NSMCE2, ERI1, NMD3, SNX27, ZFAND4, ST3GAL6, CRACD, PSIP1, CYSRT1, SH3KBP1, ZNF585B, CMYA5, PPA1, COMMD1, TSC22D1, SHC4, KPNA2, CIART, PHC1, TAF9B,
CEP128, OMD, CHD8, WDR27, USP40, TYRO3, ZC3H7A, CHID1, KLF6, ATAD2, MRPS31, GLRA1, FZD6, STX8, ELMOD2, PPP1R15A, MYSM1, MECR, SH3YL1, CEP95, AKAP10, TSNARE1, ASPHD2, PUS3, ZNF609,
ESM1, CNOT2, C8orf48, ILDR1, FOXP1, RBM15B, SKA1, ODC1, WDR7, BICRAL, MORF4L1, DNAJC10, EEA1, TCF7L2, TAF7, DBN1, RBM12, GMPS, HSP90AB1, NKIRAS1, ZDHHC16, RPF2, ASTE1, MTHFD2L, WDFY3,
PKM, ITGA9, STARD13, NTM, NDRG3, CPNE8, UBE2D3, HVCN1, ZNF619, SASH1, CAMKMT, DDX18, RFX4, OGT, EIF3A, CSRNP2, CLIP2, FANCL, MAD2L1, MSX1, NAV3, DEMA1, RANBP9, KDM1B, ARB2A,
CDC25B, RBP2, VPS52, POLR2G, DRC8, EXOC4, ATG4B, ASTN1, TMEM64, CNIH1, NDUFB5, CDC6, CTSV, LRSAM1, TUT4, KMT2A, EIF3E, GTF2B, TMEM106B, RPS13, ARHGAP29, MBD2, RPP30, RTEL1-TNFRSF6B, TSPAN10,
RABGEF1, IKZF4, DPP3, SREK1IP1, KIAA2012, MRPL46, VGLL4, EMP1, VAMP8, AREL1, ACTC1, CRLS1, PLAA, DDX11, ZNF202, HLA-B, CSTF2, JSRP1, POLDIP2, CCDC88B, THOP1, RRP36, RDH10, RTF2, PDRG1,
PSME4, SCN5A, RHEX, CALM3, TSC22D2, ZNF562, MRPL21, RBM25, TOPBP1, VAMP4, SLC14A1, UMPS, TRPM8, MIPOL1, DHRS9, TP53, TOMM5, PMPCA, KIF2A, PSMD4, STEEP1, TMEM74B, MARVELD2, PHF21B, SAMD4B,
ZC3H10, BLOC1S5-TXNDC5, PA2G4, IL5, ACTR10, LIN54, USP6NL, HNRNPA0, NUP153, ARHGEF3, OPA1, SOCS5, MEMO1, GSTCD, DYDC1, OARD1, BLTP1, PHLDB2, SP100, CLDN14, GPA33, MAT2A, HUS1, OR7A10, PAMR1,
KPNB1, SERAC1, FMO1, CDYL2, HSPBAP1, TBC1D9B, NDUFA5, CUL3, CABLES1, FERMT2, PPIL1, SPINK2, CNEP1R1, RAB29, HAL, LMAN2, GLRX, ZFYVE19, PRXL2A, C19orf48P, PCLAF, ZMYM4, C6orf58, TCHP, ZBTB20,
ILF2, STAT2, ARHGAP32, ARHGAP19, FAM110B, WWP1, CAPS2, MICOS10, SSR3, MRPL3, COLEC11, BNIP3L, TIGD1, TRMT11, NCAPG, CSMD2, ANKRD50, NACA, ZKSCAN8, FRMD8, TBC1D22A, TRAPPC11, NRSN2, KANK1, LTBP1,
RPUSD2, AP3S2, NABP1, DCTN5, HSCB, CCN2, PDXP, COMMD4, MAZ, MED17, CCDC28A-AS1, LASP1, AAR2, LDHB, FKBP14, SLURP1, VMA12, SIPA1L2, ARPC4, SEC24D, HYCC1, TMF1, MMACHC, MET, FHL2,
LRRC34, SLC30A6, RSBN1, ALDH5A1, NGDN, YWHAZ, OAZ1, DTNA, USP32, SEC62, TICAM2, CDKN3, CBX5, ANK2, PPP1R8, TNIP1, GTF2A1, DDX46, MITF, FLYWCH1, LIMS1, MAPRE2, CMPK2, PPP2CB, C2orf68,
PTPDC1, WDHD1, PROCR, ETS1, UVRAG, NOB1, PYCR2, WDR41, HSPA5, SHCBP1, NPHP3, SNRPE, DDAH1, MAFF, TERF1, RAB3GAP2, TRIM8, KLHDC4, SLC15A3, INTS4, HMBS, C1RL, CDK13, MTLN, DSCC1,
SUGT1, IL24, UGCG, SLC36A1, ZBED6, RRAGC, ZC3HC1, CREB1, PTBP3, EXOC7, HSPA1L, ZNF74, MBNL3, PSME3IP1, PLEKHG1, MAGEB2, WASF1, GNPDA2, GAK, KDM5A, RPL37, LEMD2, HELB, ADD1, PRPF38B,
ZNF391, TNFRSF10B, TBC1D8, TMEM177, CHST14, PGAP3, MXI1, ADK, LYPLAL1, RPS3, TSN, NPAS3, CHST15, LCLAT1, CDH26, TRIM5, CCDC179, USP7, CENPC, JMJD1C, LRRC8D, DRC9, ZNF865, ZNF267, MIB1,
TRBV11-1, CFAP161, TRAPPC4, FRA10AC1, WASHC3, TRDC, AZIN1, ASXL1, PRC1, GRIA2, ARG2, EXOG, AP4S1, POLQ, MRPL48, RFWD3, HECTD1, CLINT1, PLCB1, MYOF, TBPL2, XTBD1, HECTD4, RPS27L, BLOC1S5,
DHRS2, ETFRF1, CDH3, PPP1CB, H3C1, AKAP6, GDF15, PPP1R10, CFAP61, SDF2, RAP1B, DDIAS, SLC9B2, NLRP1, ZNF670, NHLRC3, SRSF11, SKP1, POLR3B, DIAPH1, COG2, ADRM1, TRMT1, TXNL1, ANKRD55,
SPC24, RSPH14, DNAH14, NET1, PBRM1, TTC39A, BECN1, EIF1, SELENBP1, AMD1, PRDX1, TMEM258, SUGCT, IPMK, AKAP3, SLC2A7, ACSL3, ORMDL1, CHAMP1, CDC42SE2, DNTTIP2, CDK11B, MRPS18C, LYSMD3, RAB3GAP1,
TLN2, UBE2F, CREM, CWC27, MAP2K2, IDH3A, MAP1LC3B, PRPF19, DYRK1A, MYO1B, DDX27, GSPT1, GIT2, RANGAP1, GPR87, TSSK3, OR9G1, MESD, DAB1, IPO7, ZNF142, PFDN2, NSMCE4A, KLC4, CARS2,
ZNF490, ANXA2, CCT8, ARF6, PIP4K2B, FAM149B1, FAM177B, MYADM, ZNF827, UGT1A8, APBA2, PAK2, NGLY1, TBCC, KCNK1, HNRNPD, ATP6V0E1, MSANTD2, GPR156, SLC25A12, ZNF674, CKS2, POLL, FYTTD1, UQCRH,
PHACTR4, OPTN, RPAIN, LARP4, STRADA, TMEM69, TAF2, TTF2, PDXDC1, MTRR, MT2A, KIAA0319L, KLHL20, STMN3, SLAIN2, FOXP4, C5, CHMP5, CNTD1, MAST4, SESN1, C1GALT1C1L, SEC61G, RESF1, LRFN4,
REXO2, TXNDC17, PNP, GTF2F2, SNX30, ELK4, CPOX, AP3S1, TRIP11, IKBKB, TENM2, H2AC4, RPL6, EIF2S3, CHPF2, NEDD4, ZSCAN9, RBMX, CREB5, DAP3, TAF1A, ATR, UBAC2, INTS14, RPSA,
DCLK2, SYAP1, PLK2, GABBR1, RUVBL1, ANKRD34A, NDUFC2, MAPK6, NDUFC2-KCTD14, TMEM161A, COG5, UBE3A, TMED4, FCGR3A, TLE3, NDUFAF7, PRPF18, NDUFS4, FCF1, RPS8, ATG5, NEK1, CNN3, RABGAP1L, MOCOS,
CIMIP2B, PAQR9, FHDC1, PCDHGB3, SART3, RBM22, BRINP2, TMEM41B, ARID5B, RPS26, DNPEP, EIF3F, SERPINB8, SUCO, MED22, NSMCE3, SF3B4, RPL18A, PRNP, SMIM30, B4GALT4, STX16-NPEPL1, ZNF385A, RABEP2, SFPQ,
WDPCP, ZNFX1, SDCCAG8, ARHGAP21, DEXI, SRP72, PFKM, ATN1, GATAD2B, ENTR1, ANKRA2, SCRG1, CLASP1, CLMN, MTOR, DYNC1I2, CDH1, RBMS3, FOXJ3, ACTB, TTYH2, NWD1, MFAP5, CD19, MRM2,
VCL, RPL32, ZNF574, CUL4A, MFSD11, COX4I1, H2AC11, CPVL, PPME1, ADNP, TSHR, TRIB1, CALD1, C1GALT1C1, KIAA0753, SSB, NDFIP2, MRPS18A, TBC1D23, ADGRL4, SLC35B4, UBTD1, EML5, COQ2, DCAF17,
RMDN1, RPAP3, LAMB3, ATP13A3, MYO1C, PPP3R1, CCDC28A, NRP2, MATR3, CADPS, BIRC3, PSMC2, RPS15, CHKA, RP1, URM1, JUNB, RFC1, RIC1, ATP5F1A, OTUD4, MCPH1, TBL1X, HSD17B11, HIF1AN,
FAM174A, NAT14, TUFT1, DHX36, FAHD1, SETD2, PUM2, COPS8, PHC3, RBM19, ARPC2, TMEM50B, OSGEPL1, STMND1, DNAJC3, VCPKMT, MED1, APLP2, ATF1, RAB15, AP1AR, ZNF491, RIGI, TFEB, CCDC102B,
EFHC1, YAE1, SUN3, ETS2, POLB, VPS13D, EPB41L5, PEX1, ZNF92, METTL15, NR2F1, SENP7, AKAP7, THAP12, PSMD14, ZC3H11A, DNAJC2, B2M, VPS25, ATP9B, KIFC3, SLC39A13, DERPC, AKAP9, PBX1,
EIF2AK3, THAP5, DEAF1, ASCC3, GUCY2D, ADGRB2, PATL2, SMARCA2, EPB41L2, ADAM9, GPHN, ZHX2, GTF3C6, USP44, TRAM1, GPCPD1, CARINH, BTK, NKIRAS2, RAD50, APBB2, CAPN2, FAM151B, SPATA4, RFESD,
RBM48, H2BC4, USP49, ZKSCAN1, ZFAND3, PSMB6, MDM2, USP30, SRSF8, PRKCSH, FAM124B, FTCD, TXN2, ARHGEF38, PSPC1, CHRNA7, BPHL, PMAIP1, INO80C, LMO4, MRPS16, G6PC3, ECPAS, C19orf81, SLFN5,
OXSM, LYVE1, STC1, MAPK13, ZNF580, DLX1, HORMAD1, TTBK2, ZFYVE26, STX12, MED8, ZBTB18, IMPG1, MRPL33, RPL35A, ELP3, PKIG, AMPD3, ATG12, CLNS1A, MRNIP, TRAPPC6B, GOLGA8A, INTS13, PRDX3,
NEB, CLHC1, UCN2, AFG3L2, FXR1, CDKN2C, HES1, NR2C2, PPP4R2, TERF2, KDM4F, EED, SAV1, ZNF484, KIFC1, SUCLG2, HERC5, AOPEP, CSTF3, DIS3L2, VEPH1, ADARB1, H2AJ, S100A6, DCTN4,
IZUMO4, STARD4, FEN1, ISLR2, CCNL1, BUB1, MICOS10-NBL1, ZNF557, CD274, ELN, TRBV27, LMOD2, HCLS1, FMN2, ARPP21, KDM4A, SLC7A7, YIPF5, COX7C, ALG10B, NUP35, SLC7A14, NAT10, URGCP, TCEA2,
XAF1, TRIM21, SCARF1, NOL12, CCL23, KGD4, SUB1, SMARCC1, UPP1, CAMK2D, FOSL1, BAX, SWAP70, TNRC6A, WRAP73, FDFT1, HPS5, BTD, GLB1L, ZNF99, FRMPD1, CHUK, GPATCH11, SEC22C, PSMC3IP,
LONP2, LAMC2, ERLEC1, FNDC3B, DNAH7, CD163, AOX1, TTR, TRBV3-1, RNASE1, USPL1, EEF1B2, FAM229B, UCK2, BCL2L12, RBM33, ALDH7A1, FBXL5, VWA3A, LSM8, YKT6, TK2, FADS2, MRPL37, ATP8A1,
ACAD10, SDC4, NDUFAF6, FAM120A, TUBGCP3, CCDC144NL, SLC6A5, CCT6B, IL4R, GABPB1, NUBPL, ARHGAP5, C8orf76, RIPOR2, SOS1, OMA1, RAD17, LIMCH1, RPS3A, SHQ1, RCN2, LIN28B, NEDD4L, CPED1, PDLIM5,
JMJD4, EPOP, IFT70B, MRPL35, CPE, FLOT1, MED23, ZBTB35, FKBP8, LDB2, OR6J1, SLC15A4, SYT14, LRGUK, RALGAPA1, NDUFS3, NETO2, OAZ2, ATP5MC2, GOSR1, BCS1L, TCF20, YBX3, XBP1, PI4KB,
HBP1, SUPT5H, CENPQ, ZNF224, PGM3, C14orf93, P4HB, EIF2AK1, NFATC4, C19orf33, CREG2, IMMT, MMADHC, BHLHE40, CDK11A, PLRG1, MED12L, ILF3, NPRL3, NDUFB9, MIER2, HNRNPC, APOLD1, ZNHIT6, IL4,
CDC37L1, DDX19B, TMEM80, FGFR1OP2, XRRA1, PRUNE1, OR52N4, XRN2, RCC1, ZMAT3, MNS1, LEPR, AGO1, CIRSR, CCDC126, MKNK2, EXOSC5, GATC, RNF115, FZD1, RRS1, PSMG4, CCAR1, CYRIB, STK24,
WDR54, RPS23, KRT25, SLC25A21, FEZ2, SMUG1, ODAD4, POC5, ZFR, RPL27A, IFITM3, DNAJB4, UBE2W, GCLC, LPIN1, SLC4A7, INTS12, NF1, ZNF773, EMC2, ARAP1, GNPDA1, ZNF385B, WDR74, CCDC83,
NKAIN1, DYNC1I1, EEF1E1, FTL, PTMA, NAP1L1, CCN5, GOSR2, GTF3C4, SMC2, ECD, PRPF40A, METAP1D, ATOSB, NCAPD2, IFT80, RPL26, SLC44A1, PTPN11, DDX5, DNAJA2, FBXO22, ANKRD54, ZSCAN23, TAF9,
SUPT6H, RFX2, STYX, NMT1, INTS5, GLT8D2, HINT3, SEC24A, GPBP1L1, RPL21, SRGN, SERPING1, HELQ, SMG7, COX17, DMXL2, MECOM, CSK, TOMM7, CCN6, POLR2M, GNG5, FFAR2, ARHGEF7, CDC42EP2,
IL13, RERE, ZNF19, CPD, MANBAL, DCUN1D4, PPP2R5A, IER5L, CDC50A, CHAC1, ERO1A, THAP4, UBE2M, TMEM39A, PEX19, NUTM1, EBAG9, ID2, EHD3, UPK1B, HS2ST1, CEP170, FEM1B, KDM3B, TMTC1,
AFDN, TAAR2, TMCC1, ZNF420, RNF146, SENP5, SLC25A46, PICALM, LAMTOR5, DMAC2L, VILL, PARD3B, COASY, PLEKHG7, NDUFB6, FARP2, PAXBP1, SMAD1, HTR5A, RGS3, ARHGEF39, TXLNB, SERP1, ZNF235, EIF4B,
TAF13, TXNDC9, SPICE1, RPL17-C18orf32, REV3L, PPFIA3, SPATA13, GTF2E2, BIVM-ERCC5, SLC25A3, PJA2, LTAP1, HMGA1, SELENOT, SKOR1, EIF5, AP3D1, ZNF624, H1-10, ZNF780A, SPART, SLC67A2, PIH1D1, FER, KCTD13,
RSRC1, RAB35, HP1BP3, MGA, TNIP3, RTCB, RPL27, RPL23A, MYO9B, SLCO2B1, HAPSTR1, TRPC6, KATNAL1, CRLF3, MT1E, ITFG2, CARF, PPP2R5E, DCLK1, UNC79, MMRN2, MACROH2A1, SEPTIN7, TGIF1, SRSF7,
SACM1L, FH, RPL7, SLC9A1, EIF4E, SMARCE1, XPO1, GALNT16, VIM, KLHDC10, TRIAP1, CLDN11, RNF168, TUBA1C, PPP1R21, PAOX, ADPRM, SH3RF2, CENPK, LATS1, STIL, SRGAP1, CHD2, NAMPT, ARIH1,
CASP8, SLAMF7, FRY, GLMN, PIPOX, SHLD3, BRWD3, POMP, SNX9, TOR1AIP2, TMEM106A, ZNF524, RFC4, SMAD9, FNBP4, IRF1, KLHL27, MTMR6, SLIRP, MRI1, NUDT1, EFNB1, ELP4, DBT, RINT1,
RPP38, FYN, NEK11, FANK1, TMEM248, SPG11, RNF182, PPP6R1, MYO6, NAPEPLD, ZNF280B, RPS6KC1, C1D, BCAP29, EIF4A1, ACTR3, ICMT, RPS9, MIS12, SLC38A2, CEP120, SSUH2, SCRIB, WDR13, EPS8,
CDC25C, BRF2, BAG3, EEF1AKMT2, INTS6, CTR9, ING3, TMEM128, CSNK1G1, SAR1A, ALG10, CD180, LRCH3, RPL22, BMP2K, MITD1, CALM2, TANC2, GRID2, FANCD2, FILIP1, TERB2, OR56A5, PHKG2, PALLD,
RBBP9, SYS1, EMP3, PIK3CB, ZKSCAN3, ZNF714, NFXL1, NSUN4, CPAP, MORF4L2, RNF149, ZNF791, TGS1, CEP63, ZC3H4, KCNN2, CTHRC1, DHX30, ZBED11, FBXO36, MOCS2, ARID1A, RPL4, PTAFR, MED28,
SGMS1, NOP58, ANKFY1, UBE3C, FAM43B, ZNF398, VPS26B, PBLD, SLC19A4P, YAP1, MAGI2, UACA, MYDGF, CTBP2, STEAP2, RRAGB, DDX47, IGF2BP2, IPCEF1, ZMYND11, RPL7L1, TXN, AZI2, FAM117A, PGAP4,
C2orf78, DCUN1D5, RPL36A, IPO5, SIAH2, HERC1, ZNF45, FCGR2A, UGT1A7, TOB2, MPDZ, SNX12, ZBTB10, EPS8L2, KANSL2, TRIP12, SETD9, TCAIM, LYPD6B, SETMAR, RPS7, GADD45A, S100A11, FAM162A, TAF10,
RWDD3, POFUT3, TRMU, GEN1, PASD1, SLC26A2, SAP30, KRIT1, BTBD7, SNX14, RGS9, IMPA1, PLXNC1, PDXK, CDK19, AFG2B, C6, TRMT44, BTG1, ZBTB22, ZNF106, LACC1, NARS2, OBI1, STX16,
DNAJC12, GABRE, PIP5K1A, U2AF2, ZNF410, RNF6, ARRB2, ITGB5, PAFAH2, PCGF2, TEFM, HNRNPA1, UBE2A, DST, GREB1, CHORDC1, MKLN1, STIMATE, ZBTB26, BAZ2B, TRIM16, IMPDH2, NOL11, NFYA, IER2,
ENPP3, CHI3L1, CSRP3, DIDO1, APAF1, WDCP, SAMM50, BMS1, RPL34, PRR7, LUZP1, APPL2, KRTAP4-16, TMEM167B, UBC, HHAT, LIG3, RALBP1, SRFBP1, SPRYD3, TCF25, CUTC, TACC1, NDRG1, TMED7,
ICA1L, MAB21L3, LMBR1L, ZNF518A, UBXN4, MAP4K5, EEF1A1, MTRFR, TLK2, SEC24C, RNF41, RPL22L1, TSLIG1, RRN3, FBXO28, ZNF365, PIDD1, PGBD5, TRMT61B, UQCRB, KDM1A, PLEKHA4, CDC45, PTPN2, CXXC4,
RPL26L1, FOXO1, PCTP, ANKRD53, TWNK, TLE4, NDUFC1, NT5C2, LRRC42, MIX23, MRPL44, MALT1, HSP90B1, ILK, DDX39B, ADAM18, PIWIL2, DMXL1, RCAN1, UBB, RNF170, PCYOX1, GOLM2, POLH, MAP4,
KDM6B, SCYL1, EFCAB7, ST6GAL1, FKBP7, HDAC4, CST3, SLC9A5, WDR12, GON4L, GNL2, HIF1A, FANCM, GCLM, UBE2L5, IER5, ZCCHC10, GADD45B, ZNF280C, RABGGTB, TAOK3, ZBTB38, LARS1, IMPACT, NCAPD3,
PRMT9, CHMP1B, ATRN, SLC24A1, ANXA5, XRCC5, HNRNPH3, SGO1, NKTR, DUSP19, ANAPC15, DCPH1, CENPL, KATNBL1, RBM34, LDHA, TSC22D4, TXNDC15, TBC1D19, TLR10, ASB3, TSEN15, NDUFA9, ANKHD1, GNAL,
TPM3, NUCB2, MIA2, SLC2A1, ZFP36, ROBO3, IGLV1-44, NDUFB4, RHOBTB3, SH3BGRL2, CEBPB, SOX6, OAZ3, CCDC80, BACH1, PSMA1, CCDC59, MDH1, TBCA, NR1H2, ARMC10, SLC20A1, PHF13, DDX24, SPP1,
MAN2C1, BIRC6, RPLP2, OPRM1, PTK6, RHOB, SLC23A1, SPTAN1, APOH, FKBP15, ZRANB2, CETN3, FAH, MRPS26, STAG1, CHST11, PAK1, RNF227, RBM12B, ANKIB1, TPTE, TYW1, RAD51AP1, TRIM28, STK16,
MYH11, CNOT6, TPGS1, ADGRG7, RB1, MTCH1, RPL31, TUBA1A, PTX3, RNF220, MEF2A, TMED2, POLI, TMEM68, NDUFAF5, SELENOK, GEMIN8, NUMA1, FASTKD1, TTLL12, USP8, UTP4, SPDYA, PRKRIP1, RPL7A,
RMC1, URB1, PGM1, CHTF8, UBAP2L, SCHIP1, PPIB, QSOX1, CDKN1A, NARS1, UBE2S, XRN1, H2AC20, NSUN2, RBMXL1, RNF19B, FOXK1, PANK1, POLN, DDX1, SCLY, IFNA14, NUP214, CFAP206, QTRT2,
MRPL1, FERRY3, PRKACB, TAS2R14, CENATAC, AKAP13, DNAJC24, MRPL36, CYP3A7, PPWD1, YY1AP1, USF2, BBX, MYL12A, LRRC4C, HMGN4, NDUFS6, PRRC1, RACGAP1, PDCL3, XPO5, NTAQ1, KRT78, RPS6KA2, TRA2B,
GRIN2A, POLR3C, SYNE1, SF3B1, SPIN3, MICAL2, SNAP23, EIF4E2, STRN, MRPL9, TMEM161B, IFT38, SNX2, SH3TC2, HMGB1, WDR11, GEMIN2, RPL24, ZNF207, MRPL45, CPNE1, UNC13D, TP53I11, CNBP, RPL12,
CASC3, DMTF1, ABHD16B, CPB1, CDH2, SSBP2, AK2, ABI3BP, TRAV38-1, NDUFS2, PDE2A, FLNA, BCL2, CTNND1, MTBP, TNIP2, DAB2, BPIFC, PDE8A, TM4SF4, H1-2, NOC3L, GPR161, APOBEC3C, ESF1,
NDUFS1, RFX8, XRCC4, TXNDC11, LRRC40, LAMC3, PPM1L, ST7L, MRM1, CTSL, FSIP1, RPS4X, MTRES1, TTK, CILK1, ZDHHC4, PLEKHA8, RPL37A, PCSK1, FRMD6, PNPLA8, ABI2, SOCS4, PDCD7, LSG1,
MIDN, P2RY6, SH3BP4, CDC26, DHRS7, FOSL2, GARS1, AK5, TPPP2, ADAMTS18, NDEL1, COMMD9, RBL2, APEX2, ABCF3, FYRD1, TPH2, TMEM268, NPM1, RHOJ, ANKRD18B, SACK1G, SFSWAP, RRP15, MPV17,
NBPF19, SWT1, RTL8A, HSPA1B, TAF1D, CPSF7, STN1, PRKAB1, GCFC2, SMARCC2, DLGAP2, TRMT1L, TLR4, FCRL1, SLC25A26, CRTC1, LRRC23, HERC4, SNUPN, PTPN12, ZNF670-ZNF695, SFT2D1, ZNF460, STARD10, DMAC2,
CHD1L, CATSPERG, HEATR5B, RPL13, RPL23, DUSP18, LRRC41, TMX1, ADH5, MRPL30, PLEKHG5, ARFGEF3, COX20, MMUT, IFT122, NUMB, RPS20, KHDRBS3, H2AC25, MBTPS2, FTO, ERAP1, NBAS, GRSF1, GATB,
UBAP2, KPNA5, MYEF2, PRKCE, HOMER1, RPS10, WASHC4, RPS19, WDR1, F3, VPREB3, ACTG1, FIZ1, CAP1, BCKDHA, CYB5R4, DCBLD2, FMNL3, CEP164, E2F5, COX16, LIPH, EFTUD2, SENP6, ENO1,
PUM1, MPZL3, R3HDM2, YY1, DDX3Y, TMIGD2, ASH1L, UBA5, TIGD5, THOC2, COIL, TMEM117, CCDC14, CNNM4, SPAG9, MYRF, MRPL39, PKIB, SEC22B, MRPS27, BRAF, RWDD2A, ERCC8, SPEG, SRP54,
TADA3, RPL15, RPL17, WNK4, VAPA, QKI, ZBTB41, B3GALT5, DTL, BMPR2, WDR25, ATP8B1, AARS1, MNAT1, ALDH1A2, SRRM2, CCDC77, RIF1, STON2, CAPRIN2, STAT1, AKAP17A, SGTA, HECW2, CMIP,
TM2D1, FUS, CYB5R5, AK6, SYMPK, CHD9, RPUSD3, FANCC, PTGER4, BMERB1, GOLGA8B, RAB5B, ACMSD, OAS3, TXNIP, NCEH1, SEPTIN8, GPATCH3, BRK1, PNPLA2, MAP3K2, KCTD16, RNF144B, EPB41L3, OR51B5,
VKORC1L1, SRPK1, HBE1, STARD3NL, PMEL, HBG2, YBX1, PALB2, NVL, PTPRK, EPS15L1, MAK16, FAM43A, TMEM41A, GTF2H5, ZFYVE1, PRKN, YRDC, DHX35, GSDMB, GTPBP1, BET1, COQ5, GID8, MYBPC1,
PHB2, EIF3L, GRIP1, SRSF2, NIPAL4, SPARC, ITGAV, YPEL2, CIRBP, ENOX2, CLPTM1, MAD1L1, YIPF1, SLC9B1, NTRK3, FAF1, MED21, NUP160, ATE1, SLC15A2, ZNF823, PDE8B, ZNF112, ARL6, SNX17,
CCDC197, TGM4, ARMCX4, DHX16, TSG101, GRWD1, AADAT, PLEKHM3, FRMD4A, PHLDA1, UBA2, PDE4B, NUP93, RB1CC1, ITSN2, CAMSAP2, MCL1, KRABD5, CXXC1, ALDH18A1, ARL5A, BMPR1B, EFCAB5, AJUBA, PTCD2,
CLCN3, FCHSD1, IPO4, VIRMA, ADAM23, LRPPRC, CHEK1, RUNX1, NEK9, STAU1, TXNL4A, PDS5A, NECAP1, UBE2N, ORC3, ABTB2, ALG8, CFAP69, METTL14, CWC25, NSUN6, DALRD3, MYCBP2, TDRD3, TSPAN3,
AHCY, ESYT1, ALPK2, ZNF354B, NAF1, NUF2, SLC27A5, WDSUB1, RPS6KA1, SF3B6, RPLP0, DUSP14, TPRKB, CYP4F22, TRDMT1, PCDHGA8, UTP23, ASCC1, KNL1, GALK2, PDZD2, RTCA, TEAD3, MYO10, TMEM192,
SYBU, ZCCHC4, FAM222B, CRCT1, DLG1, GSTO2, DOK4, NUP88, LETM2, WHAMM, KRR1, SNX19, ZNF317, PKP4, ABCD3, ERF, FBXO31, PRPF4, MARCHF7, GLS, NOSIP, CRYGS, MKRN3, BRCA1, PRDM6,
PACSIN2, ITGB3BP, RAB3IP, XPC, USP11, NDUFAF4, DYNLRB2, DDX43, SLC33A2, SBDS, INTS7, H1-4, MAP2, C1orf105, ADSL, LY6K, HNRNPH1, SRBD1, SF3B2, SDCBP, SPIDR, IFI6, KLHL24, CCNB2, SMNDC1,
ZWILCH, DCTN1, TRAPPC13, ARF4, YAF2, HDIP1, FOXD1, POLR2K, CASR, TMEM212, HBS1L, COX6C, TSLIG3B, PRKAA1, EMC8, MUC19, CKS1B, NKAP, KRT20, ARID1B, GTF2H1, PPIA, C11orf65, NAE1, TMEM267,
GFAP, ACOX3, RPS27, TUBB2B, PARK7, IAPP, STPG1, ABLIM1, UNC45A, TNFRSF13C, B3GNT5, PRDM1, AMFR, RPS16, SLMAP, STIP1, RPAP1, ZC3H6, FBXL12, ACTMAP, RXYLT1, NEMF, FASTKD3, SHROOM3, RAPH1,
FOS, KDM8, BIN1, GPATCH2, PAN3, BEST3, NKRF, L2HGDH, INSL4, SORL1, EIF4H, PDE7A, TMED10, CDADC1, PPP1R13B, N4BP1, IL31RA, SLC3A1, HELLS, DHODH, COMMD2, ACP1, PPIH, TMEM232, SDF2L1,
ZNF283, C1orf74, KRTAP2-3, ZNF416, VTA1, PIGC, GNAI2, MGAT2, SLC46A3, UFL1, BKGD, COL19A1, GLIPR1, RPLP1, MBNL2, RPS27A, DERL2, KMT5B, ARMCX5, PHOSPHO1, HM13, ZSCAN12, ZNF432, ADAM19, PACRGL,
ETF1, CHTOP, EYA4, SLC5A9, EXOSC10, TMEM167A, PIGL, TRAF7, DCAF8, UXT, SLC60A2, ASAH2B, CATSPERB, CCDC138, BSCL2, TRIM41, RND1, E2F1, PPP2R2A, TPRG1, TBC1D10B, SNAI1, PNISR, RPS29, TMEM259,
EFCAB14, MASTL, ARHGEF12, HDDC2, CITED2, FAM168A, MCMBP, RPS18, SEC23A, GSR, DNAJB9, LSM11, RPL39, TRIML1, COA3, TRAPPC8, NGRN, NOL3, TPM1, PRRG2, FUBP1, STAB2, BAZ2A, ZNF18, GNPTAB,
NNMT, LRIG3, YME1L1, GAPDH, PHF12, RPL14, ZMAT4, OR4K1, PCNX4, HDLBP, CTU1, EPHA2, TOR1A, TADA1, ANKRD40, GFOD2, GC, CENPE, ATP6V0D2, USP28, GAPVD1, RPL30, ADIPOR2, WDR81, CCDC25,
TIAL1, TNPO1, ALG14, TRIP4, SKIC8, PMPCB, GPBP1, PROSER1, DNAH11, ZNF175, RAET1G, PIEZO2, XPA, TBC1D9, CALM1, PNRC1, ZNF793, YOD1, MRPL16, ABCA5, OR11A1, CCN1, NOM1, MTCL3, COA1,
ANGEL1, IARS1, LRRC9, RRAS, NCOA7, CEBPZ, MFSD1, NIBAN1, RFX3, ACY1, RTEL1, CWF19L2, TOB1, LEPROTL1, TGM5, ME3, ZNF648, SEC63, UBASH3B, ADAT1, ATP6V1H, C9orf85, AZIN2, TENM4, LEPROT,
TBCE, ETNPPL, EIF5B, HYI, ADAMTS17, MEGF10, SMIM14, SLC35F3, MMS22L, SATB1, EIF2B4, SERINC1, DDX17, HNRNPDL, NDUFAF3, SRPRB, MEIOB, EIF4A2, BAG1, AHRR, PRDM2, DNAAF5, ZMIZ1, AKNAD1, UFM1,
TBC1D14, SFT2D3, LRRFIP1, CTNNBIP1, METTL2B, RAB44, MED13, CKAP4, SUPT3H, GSE1, C2orf42, ZNF318, MRPL52, NDUFA10, SPRED2, RRM2, MRPS33, DBNL, SACK1D, CRCP, WDR48, THADA, SRPK2, H2AX, MCTP1,
ADAP2, PLAAT1, NFIB, IGF1R, REXO5, TRAK1, DDX52, SLC3A2, POLDIP3, LRP6, CCDC141, CCNC, DGUOK, VLDLR, SHISA5, SH3TC1, GZF1, TMEM179B, MARVELD3, OPCML, PTK2B, SNAP47, KIF20B, MANF, SEMA3B,
ZNF148, ZNF300, KMT2C, CCNY, DYM, TOP6BL, PSMD3, ADGRF1, UTP20, DNAH10, ABCC6, DNA2, TMEM79, HSPA1A, MACF1, SP1, PIWIL3, ATP5PO, HEXIM2, AFF1, NR2C1, CHLSN, RAB31, PAPOLG, ATP5MC3,
DIS3, ARHGEF11, TRAPPC9, GPR160, SLC49A4, BACH2, RGS20, SYS1-DBNDD2, HINT1, DNAL1, TRGJ1, RPAP2, ABHD12, INO80, UQCC1, ZNF134, PPP4C, DRG2, CDC42EP3, RPS21, RELA, USP37, AP2A1, ABCA7, RAP2C,
TBX3, IRS2, LRRC59, SEC14L1, SEC11C, UBL5, GTPBP8, VNN2, TTI2, RPS5, ISCU, RGS5, DAW1, EIF3H, TNFRSF21, ARPP19, KIAA1586, BOD1L1, RUBCNL, MRPL15, GINM1, GPATCH4, GPX1, MTIF3, S100PBP,
MIA3, SSX2IP, ZNF35, PCBP2, PPP2R5C, PLCB4, BPNT2, TUBB4B, SRSF6, WASHC5, FZR1, BCO2, ITGBL1, SDHAF2, GTF3C3, RPL10A, KNTC1, SECISBP2L, PDE4D, PNPT1, TXNRD2, MOK, CEP57L1, ZNF197, DNAAF8,
NOP10, TFPI, TOPORS, PURB, UBP1, RAP2A, NT5DC3, RPL5, BMI1, ASAP1, SECISBP2, COL6A2, GHITM, HSD17B14, RPL36, NRDC, SEC16B, LUC7L3, PTBP1, MSRA, RSL24D1, GNL3, ABT1, MAGT1, UBL7,
ZNF639, ITGA3, KDM5B, TDG, LPGAT1, HERPUD1, ROCK2, FETUB, PARP11, TACO1, DPH1, KLHL2, EDN1, EPPIN, STRAP, FGF12, PMS1, PYROXD2, RPTOR, AKR1A1, SMG5, METTL25, POLR3D, NFAT5, LRP4,
HAVCR1, SLC25A13, PATL1, METTL13, RNF20, SNF8, NABP2, FEZ1, ZFP62, BMAL2, NFKBIZ, ITPRID2, BEND6, CCDC191, ODF2L, PRH1, ATF6, RAB1A, ZNF581, BLM, CACNA2D4, RPGRIP1L, C17orf75, NFKBIA, SAAL1,
DNAJC18, VPS26A, RANBP6, TM2D2, CENPW, GOLIM4, AKAP19, LGALS8, SLC25A16, ZNF770, KNSTRN, TOMM34, TAPT1, GGCX, H2BC13, H4C1, PARP2, SH2D2A, PHIP, PNLDC1, PROK1, ACTL8, SACS, HNRNPM, NCOA3,
ERBB2, HSPA4L, PSME3, MRPL43, SPATA31G1, RPL29, MKX, CD36, CCDC3, RPL36A-HNRNPH2, ZBED8, RPS24, EPHB1, BCKDHB, TMEM182, GATAD1, CRNKL1, GSTA4, KYAT3, FRS2, LPAR6, UBN2, ACYP2, ARPC4-TTLL3, CNOT12,
TTC14, BBS1, MTF2, CRYZ, ADD3, YTHDC2, CORO1C, POM121C, PSMB7, EID1, ARID3B, TBXAS1, UTP15, BTAF1, RIPPLY2, TATDN3, DPY30, CFAP54, SLC5A2, CHIC1, DPP9, MARCHF3, STXBP3, TRAPPC5, PABPC1,
USP42, TRABD2B, FST, ASXL2, NUFIP2, ALG1, NCKAP1, ACAT1, ADPRS, H2BC26, PIBF1, PPP1R42, C1orf52, SNRPF, TTC23, PVRIG, AVIL, TTC5, KAT7, CAAP1, RPL10, SOX9, ALG13, TMX3, TRIM16L,
FAM3C, COMT, MPLKIP, AKR1B1, TUBG2, RAPGEF5, NIT1, SLC39A11, MT1X, CLN8, ZC2HC1C, CCDC122, PATE3, ANAPC13, SFXN2, MEIOC, POLR1F, RMI1, CLIP4, H2BC3, HYOU1, TMBIM1, SPATA17, KRTAP2-4, WDR49,
DTWD2, GTF3A, ZNF281, HFM1, STUM, ARMC2, MMP20, KCTD3, ODR4, FAM114A2, RND3, HEATR5A, ORC5, BTBD8, HAGH, HGD, ADAM10, C3orf85, DNAJC1, MEGF8, MAST2, BEND4, AKAP11, SCO1, ATP2C1,
ANO10, NOTCH2NLA, RPL8, SGF29, TRIM23, FAM107B, CREBZF, SAT1, PSMC1, AIFM1, U2SURP, MRPS10, MRPS18B, SMIM18, CISD1, LTV1, CAPN14, SLC20A2, NSUN5, SPINK13, PLEKHM1, CTNNB1, ELMO1, FAM114A1, BNIP1,
C4orf36, TTC13, MTCH2, CCDC148, TUBE1, THBS1, NR3C2, CHMP7, TYW3, MRPS11, IFI16, GAN, TPST1, RPL41, METTL17, PCID2, DHRS11, AGBL3, ABL2, MOSMO, NRXN3, ECT2, KBTBD4, SZT2, PSMD1,
SF3B5, LMBR1, MARCHF6, ZNF229, POU6F1, HMGXB4, OSBPL2, CDC16, UQCC6, AACS, MAP4K3, RAD23B, JADE1, PTPRE, VWA8, CHD7, DSEL, PIAS1, USP34, FAM228B, MTA3, CNOT1, IGHMBP2, TZMP1, TUBA1B,
TBC1D24, AEN, RPL19, ZFAND1, OTUD3, PCBP1, POLR2C, APEX1, H2AZ1, BNC2, ZNF419, HECTD2
